Gene list: Lipogranulomatosis
Species: Homo sapiens
Database: Enrichr library Rare Diseases GeneRIF Gene Lists
Set type: genes associated with a disease
Resource: https://www.ncbi.nlm.nih.gov/gene/about-generif

Genes (13):
- ASAH1 (N-acylsphingosine amidohydrolase 1)
- BRAF (B-Raf proto-oncogene, serine/threonine kinase)
- CCL5 (C-C motif chemokine ligand 5)
- CD274 (CD274 molecule)
- IL1B (interleukin 1 beta)
- KLF6 (KLF transcription factor 6)
- KRAS (KRas proto-oncogene, GTPase)
- MAP2K1 (mitogen-activated protein kinase kinase 1)
- NAAA (N-acylethanolamine acid amidase)
- NRAS (NRAS proto-oncogene, GTPase)
- PIK3CA (phosphatidylinositol-4,5-bisphosphate 3-kinase catalytic subunit alpha)
- SMPD1 (sphingomyelin phosphodiesterase 1)
- SMPD2 (sphingomyelin phosphodiesterase 2)
